Organism: Bos taurus
Source: Gene Ontology annotations
Aspect: biological process
Evidence codes: IEA electronic annotation

Genes annotated directly (3):
- EEA1 (early endosome antigen 1): involved in, IEA
- PIK3C2G (phosphatidylinositol-4-phosphate 3-kinase catalytic subunit type 2 gamma): involved in, IEA
- ROCK2 (Rho associated coiled-coil containing protein kinase 2): involved in, IEA

Further genes annotated to more specific terms (36):
APCS, APOE, CAV2, CCL3, CCL5, CCL8, CCNT1, CDK9, CSF1R, CTDP1, EP300, FBXL2, HDAC1, HMGA2, HMOX1, HMOX2, IGF2R, INPP5K, JUN, LEF1, POU2F3, PPIB, PPP1R15A, PSMC3, PTGDS,
PTX3, RRP1B, SMARCA4, SMARCB1, SNW1, SP1, TARDBP, TBC1D20, ZC3H12A, ZDHHC9, ZNF639

GO term: host-mediated perturbation of viral process
A process in which a host organism alters or subverts a biological process being mediated by a virus with which it is infected.
Identifier: GO:0044788
Synonyms: modulation by host of viral process
Parent terms: is a host-mediated perturbation of symbiont process
Child terms with annotated genes: host-mediated perturbation of viral transcription (22); host-mediated suppression of viral proces (14); host-mediated activation of viral process (19); host-mediated perturbation of viral genome replication (2); host-mediated suppression of viral genome replication (3); host-mediated perturbation of viral RNA genome replication (1); modulation by host of viral glycoprotein metabolic process (2)
